Organism: Mus musculus
Source: Enrichr library MGI Mammalian Phenotype 2017
Set type: genes associated with a phenotype

Genes (18):
Tiparp Sgpl1 Foxf2 Hand2 Gsc Zfp950 Csrnp1 Dlx6 Arid5b Sp3 Fgfr2 Chuk Dlx5 Otx2 Apaf1 Phc1 Schip1 Ski

Gene set: MP:0004448 abnormal presphenoid bone morphology
